# MP_ABNORMAL_CHANNEL_RESPONSE

Organism: Mus musculus
Source: MSigDB 2026.2.Mm, Mammalian Phenotype Ontology

anomalies in the electrophysiological recordings from ion channels

Members (34):
Ptpre, Trpm1, Kcnd2, Cacna1h, Gnao1, Kcnmb2, Cacna1g, Il6st, Cacna1b, Kcnh6, Dpp6, Cacna1a, Kcnip3, Kcna5, Slc8a3, Glra1, Nalcn, Scn11a, Unc80, Kcnj8, Kcnma1, Hcn2, Kcna2, Cacna2d1, Chrna3,
Bace1, Cacnb3, Arpp21, Kcnt1, Trpm7, Abcc9, Cacna1e, Scn2a, Cacna1c

Exact source: MP:0003484
